# Clodronate

Organism: Homo sapiens
Source: DSigDB
Evidence: ChEMBL activity

Targets (1):
- PIN1 (peptidylprolyl cis/trans isomerase, NIMA-interacting 1): Potency 26854.5 nM
